OMIM Gene-Disease Associations
Organism: Homo sapiens
Source: Harmonizome
Disease- or phenotype-causing gene mutations for heritable human diseases or phenotypes curated from biomedical publications

{obsessive-compulsive disorder, susceptibility to}: HTR2A
combined oxidative phosphorylation deficiency 8: AARS2
mccune-albright syndrome, somatic: GNAS
stickler syndrome, type iii: COL11A2
brody myopathy: ATP2A1
  OMIM mapping confirmed by DO. [SN]. (Human Disease Ontology, DOID_0050692)
dystonia-17, primary torsion: DYT17
epileptic encephalopathy, early infantile, 8: ARHGEF9
cold-induced sweating syndrome 1: CRLF1
renal hypodysplasia/aplasia 1: ITGA8
giant platelet disorder, isolated: GP1BB
mental retardation, x-linked 96: SYP
sebastian syndrome: MYH9
{colorectal cancer, susceptibility to, 8}: CRCS8
morbid obesity and spermatogenic failure: CEP19
spastic paraplegia 44, autosomal recessive: GJC2
brugada syndrome 4: CACNB2
usher syndrome, type iic, gpr98/pdzd7 digenic: PDZD7
ectodermal dysplasia-syndactyly syndrome 1: NECTIN4
mental retardation, x-linked 89: ZNF41
hypocalciuric hypercalcemia, familial, type iii: AP2S1
{leukemia, chronic lymphocytic susceptibility to, 5}: CLLS5
{neural tube defects, folate-sensitive, susceptibility to}: MTR, MTRR
deafness, autosomal recessive 49: MARVELD2
auditory neuropathy, autosomal recessive, 1: OTOF
tooth agenesis, selective, 1, with or without orofacial cleft: MSX1
multiple synostoses syndrome 2: GDF5
frontonasal dysplasia 2: ALX4
glaucoma 3, primary congenital, d: LTBP2
glaucoma 1, open angle, e: OPTN
{breast-ovarian cancer, familial, 2}: BRCA2
